# SCNN1A

Organism: Homo sapiens
Source: miEAA, miRTarBase mature

microRNAs (1):
- hsa-miR-125b-5p
